Organism: Drosophila melanogaster
Source: Gene Ontology annotations
Aspect: biological process
Evidence codes: ISS sequence or structural similarity

Genes annotated directly (1):
- eEF5 (eukaryotic translation elongation factor 5): involved in, ISS

GO term: positive regulation of translational elongation
Any process that activates or increases the frequency, rate or extent of translational elongation.
Identifier: GO:0045901
Synonyms: up regulation of translational elongation; up-regulation of translational elongation; upregulation of translational elongation
Parent terms: is a regulation of translational elongation; is a positive regulation of translation
Regulates: positively regulates translational elongation
